# filamentous growth: decreased rate

Organism: Candida albicans SC5314
Source: Candida Genome Database phenotype annotations

Growth in a threadlike, filamentous shape.

Genes whose perturbation gives this phenotype (2):
- ERG6 (sterol 24-C-methyltransferase): reduction of function, homozygous diploid, classical genetics PMID:37160123
- SCH9 (serine/threonine protein kinase): null, homozygous diploid, classical genetics, liquid Lee's medium PMID:20345900
